microRNA: mmu-miR-700-5p
Species: Mus musculus
Database: DIANA-TarBase v9

Targets supported by HITS-CLIP (218):
2310022A10Rik, Agps, Akap13, Aldoa, Anpep, Arhgef7, Atat1, Atf7, Atp2b1, Atp5f1b, Atp6v0a1, Atxn1, B3gnt2, Bcl2l1, Birc6, Bltp2, Btaf1, Btbd7, Cacna1d, Caprin1, Cbl, Ccdc47, Ccdc6, Ccnt2, Ccr8,
Cd44, Cdk14, Cdk2, Cenpe, Cert1, Cltc, Colgalt1, Coro1c, Cox5a, Cpd, Cpeb2, Cpsf6, Crebrf, Crk, Ctsa, Cwf19l1, Cwf19l2, Dab2, Dcp2, Dctn4, Ddi2, Dgcr2, Dhcr7, Dhx9, Dnajb12,
Dnajc3, Dock10, Dock8, Dusp16, Eea1, Eef1g, Eif4ebp2, Elk3, Epc2, Etv3, Fam149b, Fam219a, Fam76b, Fgd4, Foxj3, Foxk2, Foxn3, Frs2, Gabpb2, Gmfb, Gnai2, Golt1b, Gpi1, Grb2, Haus6,
Hectd1, Hif1a, Hipk3, Hmmr, Hnrnpa2b1, Hsph1, Htt, Huwe1, Igfbp4, Iqgap1, Itm2b, Itprid2, Jarid2, Kat6a, Klf3, Kmt2e, Kpna3, Lats1, Lcor, Lcp1, Lipa, Lpl, Lrp1, Lrrfip2, Luc7l2,
Lyn, Macf1, Mbnl1, Mcm4, Mcm9, Me2, Med15, Mon2, Mrtfb, mt-Nd1, Naa15, Nav2, Nf1, Nin, Nrp2, Nucleolin, Nufip2, Osbpl8, P2ry10b, Pabpc1, Pan3, Papola, Paxip1, Pbrm1, Pds5a,
Picalm, Pid1, Pitpna, Plagl2, Plk2, Plxna2, Pnn, Pnpla8, Pogz, Ppig, Prdx1, Prdx6, Prkar2a, Prpf40a, Pum1, Rad21, Rbm12b2, Rbm25, Rbm4, Rbm47, Rest, Rictor, Ripk2, Rnf113a2, Rnf149,
Rnf213, Rnf24, Rufy3, Samd9l, Sbf2, Sbno1, Sdcbp, Sfxn5, Sh3glb1, Sh3kbp1, Skap2, Ski, Slc25a3, Slc38a2, Slc39a6, Slc44a1, Slc71a2, Slc72a1, Slf1, Smc4, Smg1, Smg7, Snx13, Snx2, Soat1,
Socs5, Sp3, Spacdr, Specc1l, Sptan1, Srrm1, St3gal5, Suco, Synj2bp, Taok3, Tbc1d23, Tbrg1, Tdrd7, Thoc2, Tlr7, Tlr9, Tnrc6a, Tnrc6b, Trappc8, Trappc9, Trio, Trip11, Trpc4ap, Tstd2, Ttll4,
Ubap2l, Ugcg, Vps13b, Vps72, Vwa5a, Wapl, Wdfy4, Wipf1, Wnk1, Zbtb18, Zdhhc24, Zeb2, Zfp36l1, Zfp644, Zfp715, Zfp944, Zmat3, Zzef1
